increased circulating cortisol level
Mus musculus, Mouse Genome Informatics, Mammalian Phenotype annotations of single-gene genotypes

greater than the normal blood concentration of the principal glucocorticoid produced by the zona fasciculata of the adrenal cortex within the adrenal gland and released in response to stress and a low level of blood glucose

Identifier: MP:0014161
Parent terms: is a abnormal circulating cortisol level

Genes whose perturbation gives this phenotype (2):
- Foxa1 (forkhead box A1): Foxa1<tm1Stf>/Foxa1<tm1Stf> PMID:10468578
- Gramd1c (GRAM domain containing 1C): Gramd1c<tm1a(KOMP)Wtsi>/Gramd1c<tm1a(KOMP)Wtsi> PMID:38694206
